MEIS1 (Meis homeobox 1)
Homo sapiens, TransmiR v3, ChIP-seq

Level 1: binding at a predicted promoter (497):
hsa-mir-1301, hsa-mir-4505, hsa-mir-9718, hsa-mir-4708, hsa-mir-3193, hsa-mir-7112, hsa-mir-6826, hsa-mir-5787, hsa-mir-551a, hsa-mir-5692c-2, hsa-mir-3688-2, hsa-mir-6853, hsa-mir-3686, hsa-mir-4530, hsa-mir-4325, hsa-mir-320b-2, hsa-mir-624, hsa-mir-4771-2, hsa-mir-2116, hsa-mir-424, hsa-let-7d, hsa-mir-4514, hsa-mir-4457, hsa-mir-5004, hsa-mir-4306,
hsa-mir-569, hsa-mir-5196, hsa-mir-12119, hsa-mir-6724-3, hsa-mir-3649, hsa-mir-3666, hsa-mir-4668, hsa-mir-650, hsa-mir-148a, hsa-mir-548at, hsa-mir-342, hsa-mir-3926-1, hsa-mir-1273c, hsa-mir-12128, hsa-mir-6748, hsa-mir-4507, hsa-mir-1302-9, hsa-mir-6755, hsa-mir-4312, hsa-mir-4756, hsa-mir-4797, hsa-mir-550a-3, hsa-mir-4660, hsa-mir-661, hsa-mir-8079,
hsa-mir-503, hsa-mir-1825, hsa-mir-4747, hsa-mir-492, hsa-mir-4667, hsa-mir-3195, hsa-mir-4536-2, hsa-mir-12122, hsa-mir-4442, hsa-mir-3135a, hsa-mir-3921, hsa-mir-1199, hsa-mir-6715a, hsa-mir-5093, hsa-mir-6880, hsa-mir-4538, hsa-mir-548b, hsa-mir-10397, hsa-mir-103a-2, hsa-mir-3180-4, hsa-mir-15a, hsa-mir-3198-2, hsa-mir-6770-2, hsa-mir-3925, hsa-mir-4999,
hsa-mir-615, hsa-mir-7152, hsa-mir-4289, hsa-mir-3128, hsa-mir-4674, hsa-mir-632, hsa-mir-1-1, hsa-mir-922, hsa-mir-4487, hsa-mir-4285, hsa-mir-1245a, hsa-mir-3648-2, hsa-mir-7847, hsa-mir-3661, hsa-mir-4448, hsa-mir-6072, hsa-mir-8485, hsa-mir-626, hsa-mir-33b, hsa-mir-943, hsa-mir-2115, hsa-mir-12133, hsa-mir-27b, hsa-mir-10400, hsa-mir-1305,
hsa-mir-10526, hsa-mir-3614, hsa-mir-6883, hsa-mir-5194, hsa-mir-6718, hsa-mir-3180-2, hsa-mir-6777, hsa-mir-12116, hsa-mir-3927, hsa-mir-218-1, hsa-mir-194-1, hsa-let-7a-2, hsa-mir-3691, hsa-mir-4304, hsa-mir-6071, hsa-mir-5191, hsa-mir-133a-2, hsa-mir-9903, hsa-mir-200c, hsa-mir-4303, hsa-mir-612, hsa-mir-4288, hsa-mir-6514, hsa-mir-340, hsa-mir-6131,
hsa-mir-10392, hsa-mir-4655, hsa-mir-5699, hsa-mir-4675, hsa-mir-8074, hsa-mir-548h-5, hsa-mir-4741, hsa-mir-6796, hsa-mir-6080, hsa-mir-6084, hsa-mir-4734, hsa-mir-3180-1, hsa-mir-4716, hsa-mir-4751, hsa-mir-4488, hsa-mir-129-2, hsa-mir-24-1, hsa-mir-4486, hsa-mir-449c, hsa-mir-3943, hsa-mir-3919, hsa-mir-1260b, hsa-mir-651, hsa-mir-125b-2, hsa-mir-4280,
hsa-mir-588, hsa-mir-3660, hsa-mir-4287, hsa-mir-6081, hsa-mir-4508, hsa-mir-10395, hsa-mir-7106, hsa-mir-204, hsa-mir-1537, hsa-mir-4256, hsa-mir-29b-2, hsa-let-7f-1, hsa-mir-3154, hsa-mir-6769b, hsa-mir-4323, hsa-mir-223, hsa-mir-548u, hsa-mir-4477a, hsa-mir-3913-1, hsa-mir-3692, hsa-mir-5693, hsa-mir-4755, hsa-mir-3143, hsa-mir-6797, hsa-mir-6731,
hsa-mir-4496, hsa-mir-185, hsa-mir-466, hsa-mir-3150b, hsa-mir-4712, hsa-mir-4687, hsa-mir-3609, hsa-mir-4773-2, hsa-mir-370, hsa-mir-4722, hsa-mir-145, hsa-mir-1234, hsa-mir-3200, hsa-mir-3668, hsa-mir-4464, hsa-mir-3678, hsa-mir-10396a, hsa-mir-4733, hsa-mir-12127, hsa-mir-606, hsa-mir-4688, hsa-mir-1976, hsa-mir-4526, hsa-mir-7856, hsa-mir-6127,
hsa-mir-5688, hsa-mir-4659b, hsa-mir-4658, hsa-mir-1972-1, hsa-mir-320e, hsa-mir-3606, hsa-mir-548as, hsa-mir-10394, hsa-mir-4728, hsa-mir-4706, hsa-mir-215, hsa-mir-6849, hsa-mir-1237, hsa-mir-5190, hsa-mir-550b-1, hsa-mir-4737, hsa-mir-4310, hsa-mir-4749, hsa-mir-3159, hsa-mir-5696, hsa-mir-1296, hsa-mir-548z, hsa-mir-3648-1, hsa-mir-1910, hsa-mir-182,
hsa-mir-3155a, hsa-mir-4662b, hsa-mir-3160-2, hsa-mir-6814, hsa-mir-4437, hsa-mir-1843, hsa-mir-371b, hsa-mir-6806, hsa-mir-6129, hsa-mir-4276, hsa-mir-1302-8, hsa-mir-639, hsa-mir-548f-5, hsa-mir-24-2, hsa-mir-670, hsa-mir-619, hsa-mir-4503, hsa-mir-1246, hsa-mir-3198-1, hsa-let-7a-3, hsa-mir-575, hsa-mir-155, hsa-mir-3913-2, hsa-mir-7-3, hsa-mir-4746,
hsa-mir-4669, hsa-mir-4422, hsa-mir-5704, hsa-mir-580, hsa-mir-3605, hsa-mir-5692a-2, hsa-mir-6877, hsa-mir-3178, hsa-mir-4537, hsa-mir-4425, hsa-mir-1208, hsa-mir-1231, hsa-mir-10a, hsa-mir-4520-2, hsa-mir-3202-2, hsa-mir-4678, hsa-mir-939, hsa-mir-1225, hsa-mir-1915, hsa-mir-11401, hsa-mir-198, hsa-mir-10398, hsa-mir-3611, hsa-mir-3126, hsa-mir-4740,
hsa-mir-10393, hsa-mir-3915, hsa-mir-548f-3, hsa-mir-10401, hsa-mir-3928, hsa-mir-8054, hsa-mir-3180-5, hsa-mir-876, hsa-mir-3619, hsa-mir-6753, hsa-mir-7973-2, hsa-mir-5689, hsa-mir-1302-5, hsa-mir-151a, hsa-mir-8072, hsa-mir-3184, hsa-mir-548ag-2, hsa-mir-4282, hsa-mir-4793, hsa-mir-3945, hsa-mir-422a, hsa-mir-885, hsa-mir-4420, hsa-mir-7114, hsa-mir-28,
hsa-mir-5698, hsa-mir-3129, hsa-mir-486-1, hsa-mir-6132, hsa-mir-6869, hsa-mir-621, hsa-mir-1233-1, hsa-mir-7852, hsa-mir-23b, hsa-mir-3180-3, hsa-mir-4645, hsa-mir-142, hsa-mir-618, hsa-mir-7702, hsa-mir-6773, hsa-mir-8052, hsa-mir-449a, hsa-mir-4638, hsa-mir-759, hsa-mir-3137, hsa-mir-126, hsa-mir-29c, hsa-mir-548ax, hsa-mir-16-1, hsa-mir-4431,
hsa-mir-486-2, hsa-mir-7846, hsa-mir-6515, hsa-mir-320c-2, hsa-mir-8084, hsa-mir-3183, hsa-mir-6836, hsa-mir-4754, hsa-mir-4648, hsa-mir-6841, hsa-mir-6751, hsa-mir-8063, hsa-mir-9898, hsa-mir-499a, hsa-mir-8065, hsa-mir-6513, hsa-mir-4763, hsa-mir-5087, hsa-mir-6788, hsa-mir-6073, hsa-mir-4513, hsa-mir-6505, hsa-mir-1279, hsa-mir-3059, hsa-mir-1538,
hsa-mir-2276, hsa-mir-1303, hsa-mir-6516, hsa-mir-10b, hsa-mir-1302-2, hsa-mir-1302-3, hsa-mir-1302-10, hsa-mir-3908, hsa-mir-7515, hsa-mir-6829, hsa-mir-6724-1, hsa-mir-1469, hsa-mir-548aj-1, hsa-mir-5591, hsa-mir-5047, hsa-mir-3124, hsa-mir-570, hsa-mir-5092, hsa-mir-7-2, hsa-mir-6863, hsa-mir-4466, hsa-mir-548ai, hsa-mir-7705, hsa-mir-125b-1, hsa-mir-1827,
hsa-mir-320c-1, hsa-mir-103a-1, hsa-mir-5188, hsa-mir-5089, hsa-mir-582, hsa-let-7a-1, hsa-mir-4736, hsa-mir-6889, hsa-mir-12124, hsa-mir-1539, hsa-mir-584, hsa-mir-6754, hsa-mir-617, hsa-mir-4672, hsa-mir-4632, hsa-mir-330, hsa-mir-199b, hsa-mir-1184-1, hsa-mir-1289-1, hsa-mir-3173, hsa-mir-6763, hsa-mir-760, hsa-mir-4539, hsa-mir-659, hsa-mir-6077,
hsa-mir-6876, hsa-mir-143, hsa-mir-4260, hsa-mir-5189, hsa-mir-6721, hsa-mir-3613, hsa-mir-646, hsa-mir-6125, hsa-mir-449b, hsa-mir-873, hsa-mir-4670, hsa-mir-7855, hsa-mir-6871, hsa-mir-4270, hsa-mir-9-3, hsa-mir-3675, hsa-mir-548h-2, hsa-mir-4726, hsa-mir-6779, hsa-mir-548al, hsa-mir-1249, hsa-mir-663a, hsa-mir-23a, hsa-mir-6730, hsa-mir-3171,
hsa-mir-211, hsa-mir-3155b, hsa-mir-4680, hsa-mir-6785, hsa-mir-4432, hsa-mir-1284, hsa-mir-9902-2, hsa-mir-5584, hsa-mir-6509, hsa-mir-548t, hsa-mir-4635, hsa-mir-8075, hsa-mir-548ay, hsa-mir-2355, hsa-mir-4521, hsa-mir-3529, hsa-mir-4273, hsa-mir-1238, hsa-mir-99a, hsa-mir-616, hsa-mir-548j, hsa-mir-206, hsa-mir-92b, hsa-mir-6859-2, hsa-mir-3158-2,
hsa-mir-6800, hsa-mir-6760, hsa-mir-7156, hsa-mir-6843, hsa-mir-563, hsa-mir-4269, hsa-mir-128-2, hsa-mir-4330, hsa-mir-12118, hsa-mir-5010, hsa-mir-4752, hsa-mir-27a, hsa-mir-1179, hsa-mir-4795, hsa-mir-3682, hsa-mir-4536-1, hsa-mir-603, hsa-mir-8053, hsa-mir-32, hsa-mir-3064, hsa-mir-3907, hsa-mir-578, hsa-mir-6810, hsa-mir-4802, hsa-mir-6511a-2,
hsa-mir-12136, hsa-mir-6716, hsa-mir-1245b, hsa-mir-4794, hsa-mir-100, hsa-mir-4750, hsa-mir-197, hsa-mir-4696, hsa-let-7c, hsa-mir-8057, hsa-mir-141, hsa-mir-11400, hsa-mir-5186, hsa-mir-3188, hsa-mir-1255b-2, hsa-mir-4782, hsa-mir-12120, hsa-mir-564, hsa-mir-4324, hsa-mir-26b, hsa-let-7b, hsa-mir-4761

Level 2: binding at a promoter supported by high-throughput data (360):
hsa-let-7g, hsa-let-7i, hsa-mir-106b, hsa-mir-1178, hsa-mir-1180, hsa-mir-1183, hsa-mir-1200, hsa-mir-1236, hsa-mir-1243, hsa-mir-1244-1, hsa-mir-1248, hsa-mir-1254-1, hsa-mir-1273h, hsa-mir-1276, hsa-mir-1278, hsa-mir-128-1, hsa-mir-1281, hsa-mir-1290, hsa-mir-1291, hsa-mir-1293, hsa-mir-1302-11, hsa-mir-1302-4, hsa-mir-1307, hsa-mir-130b, hsa-mir-1322,
hsa-mir-1343, hsa-mir-148b, hsa-mir-17, hsa-mir-181a-1, hsa-mir-181a-2, hsa-mir-181b-1, hsa-mir-181b-2, hsa-mir-186, hsa-mir-188, hsa-mir-18a, hsa-mir-1908, hsa-mir-1913, hsa-mir-193a, hsa-mir-196b, hsa-mir-199a-2, hsa-mir-19a, hsa-mir-19b-1, hsa-mir-20a, hsa-mir-21, hsa-mir-2110, hsa-mir-214, hsa-mir-22, hsa-mir-2277, hsa-mir-2278, hsa-mir-2467,
hsa-mir-25, hsa-mir-2909, hsa-mir-29a, hsa-mir-29b-1, hsa-mir-301a, hsa-mir-301b, hsa-mir-30b, hsa-mir-30c-1, hsa-mir-30d, hsa-mir-30e, hsa-mir-3115, hsa-mir-3120, hsa-mir-3121, hsa-mir-3122, hsa-mir-3125, hsa-mir-3127, hsa-mir-3130-2, hsa-mir-3133, hsa-mir-3134, hsa-mir-3136, hsa-mir-3140, hsa-mir-3145, hsa-mir-3146, hsa-mir-3150a, hsa-mir-3153,
hsa-mir-3157, hsa-mir-3160-1, hsa-mir-3162, hsa-mir-3163, hsa-mir-3165, hsa-mir-3175, hsa-mir-3177, hsa-mir-3179-1, hsa-mir-3179-4, hsa-mir-3181, hsa-mir-3192, hsa-mir-320a, hsa-mir-33a, hsa-mir-361, hsa-mir-3610, hsa-mir-362, hsa-mir-3621, hsa-mir-3651, hsa-mir-3652, hsa-mir-3653, hsa-mir-3654, hsa-mir-3655, hsa-mir-3656, hsa-mir-3657, hsa-mir-365b,
hsa-mir-3662, hsa-mir-3667, hsa-mir-3679, hsa-mir-3680-1, hsa-mir-3680-2, hsa-mir-3684, hsa-mir-3690-1, hsa-mir-378d-2, hsa-mir-383, hsa-mir-3910-2, hsa-mir-3916, hsa-mir-3936, hsa-mir-3939, hsa-mir-3940, hsa-mir-423, hsa-mir-4263, hsa-mir-4281, hsa-mir-4315-1, hsa-mir-4315-2, hsa-mir-4421, hsa-mir-4434, hsa-mir-4438, hsa-mir-4439, hsa-mir-4440, hsa-mir-4441,
hsa-mir-4444-1, hsa-mir-4445, hsa-mir-4449, hsa-mir-4451, hsa-mir-4452, hsa-mir-4453, hsa-mir-4470, hsa-mir-4482, hsa-mir-4485, hsa-mir-4499, hsa-mir-4500, hsa-mir-4504, hsa-mir-4511, hsa-mir-4512, hsa-mir-4515, hsa-mir-4517, hsa-mir-4518, hsa-mir-4519, hsa-mir-4522, hsa-mir-4523, hsa-mir-4525, hsa-mir-4534, hsa-mir-454, hsa-mir-4639, hsa-mir-4642,
hsa-mir-4646, hsa-mir-4651, hsa-mir-4654, hsa-mir-4657, hsa-mir-4659a, hsa-mir-4663, hsa-mir-4665, hsa-mir-4673, hsa-mir-4676, hsa-mir-4677, hsa-mir-4690, hsa-mir-4691, hsa-mir-4695, hsa-mir-4698, hsa-mir-4709, hsa-mir-4720, hsa-mir-4721, hsa-mir-4725, hsa-mir-4727, hsa-mir-4738, hsa-mir-4748, hsa-mir-4762, hsa-mir-4769, hsa-mir-4773-1, hsa-mir-4774,
hsa-mir-4775, hsa-mir-4779, hsa-mir-4781, hsa-mir-4800, hsa-mir-5000, hsa-mir-5001, hsa-mir-5003, hsa-mir-5006, hsa-mir-5009, hsa-mir-500a, hsa-mir-500b, hsa-mir-501, hsa-mir-502, hsa-mir-5088, hsa-mir-5091, hsa-mir-5094, hsa-mir-5187, hsa-mir-532, hsa-mir-544b, hsa-mir-548ar, hsa-mir-548aw, hsa-mir-548d-1, hsa-mir-548e, hsa-mir-548o-2, hsa-mir-548s,
hsa-mir-550a-1, hsa-mir-550b-2, hsa-mir-556, hsa-mir-558, hsa-mir-5582, hsa-mir-5585, hsa-mir-559, hsa-mir-5690, hsa-mir-5695, hsa-mir-5702, hsa-mir-5706, hsa-mir-571, hsa-mir-576, hsa-mir-579, hsa-mir-583, hsa-mir-586, hsa-mir-591, hsa-mir-593, hsa-mir-597, hsa-mir-598, hsa-mir-607, hsa-mir-6070, hsa-mir-6079, hsa-mir-611, hsa-mir-6124,
hsa-mir-613, hsa-mir-620, hsa-mir-628, hsa-mir-629, hsa-mir-630, hsa-mir-636, hsa-mir-638, hsa-mir-640, hsa-mir-641, hsa-mir-642a, hsa-mir-643, hsa-mir-648, hsa-mir-6500, hsa-mir-6501, hsa-mir-6502, hsa-mir-6508, hsa-mir-6511a-1, hsa-mir-6511b-1, hsa-mir-6511b-2, hsa-mir-6512, hsa-mir-658, hsa-mir-660, hsa-mir-664a, hsa-mir-664b, hsa-mir-671,
hsa-mir-6726, hsa-mir-6728, hsa-mir-6729, hsa-mir-6733, hsa-mir-6734, hsa-mir-6739, hsa-mir-6741, hsa-mir-6743, hsa-mir-6747, hsa-mir-6749, hsa-mir-6750, hsa-mir-6752, hsa-mir-6758, hsa-mir-6759, hsa-mir-6762, hsa-mir-6765, hsa-mir-6766, hsa-mir-6769a, hsa-mir-6770-1, hsa-mir-6770-3, hsa-mir-6775, hsa-mir-6776, hsa-mir-6780a, hsa-mir-6780b, hsa-mir-6783,
hsa-mir-6791, hsa-mir-6793, hsa-mir-6798, hsa-mir-6799, hsa-mir-6801, hsa-mir-6802, hsa-mir-6803, hsa-mir-6804, hsa-mir-6805, hsa-mir-6807, hsa-mir-6816, hsa-mir-6817, hsa-mir-6818, hsa-mir-6819, hsa-mir-6820, hsa-mir-6823, hsa-mir-6825, hsa-mir-6827, hsa-mir-6831, hsa-mir-6832, hsa-mir-6833, hsa-mir-6834, hsa-mir-6835, hsa-mir-6837, hsa-mir-6838,
hsa-mir-6839, hsa-mir-6840, hsa-mir-6842, hsa-mir-6844, hsa-mir-6846, hsa-mir-6847, hsa-mir-6848, hsa-mir-6854, hsa-mir-6855, hsa-mir-6856, hsa-mir-6857, hsa-mir-6859-1, hsa-mir-6859-3, hsa-mir-6861, hsa-mir-6862-1, hsa-mir-6862-2, hsa-mir-6864, hsa-mir-6865, hsa-mir-6866, hsa-mir-6873, hsa-mir-6874, hsa-mir-6878, hsa-mir-6879, hsa-mir-6881, hsa-mir-6882,
hsa-mir-6884, hsa-mir-6886, hsa-mir-6890, hsa-mir-6893, hsa-mir-7-1, hsa-mir-7108, hsa-mir-7109, hsa-mir-7113, hsa-mir-7151, hsa-mir-7160, hsa-mir-7161, hsa-mir-744, hsa-mir-761, hsa-mir-762, hsa-mir-769, hsa-mir-7706, hsa-mir-7848, hsa-mir-7850, hsa-mir-7976, hsa-mir-8055, hsa-mir-8061, hsa-mir-8082, hsa-mir-8086, hsa-mir-877, hsa-mir-92a-1,
hsa-mir-93, hsa-mir-933, hsa-mir-937, hsa-mir-941-1, hsa-mir-941-2, hsa-mir-941-3, hsa-mir-941-4, hsa-mir-941-5, hsa-mir-942, hsa-mir-95
